# RPL36A

Organism: Homo sapiens
Source: miEAA, miRTarBase mature

microRNAs (11):
- hsa-miR-760
- hsa-miR-99a-5p
- hsa-miR-17-3p
- hsa-miR-100-5p
- hsa-miR-331-3p
- hsa-miR-1260b
- hsa-miR-6740-3p
- hsa-miR-877-3p
- hsa-miR-328-3p
- hsa-miR-4782-3p
- hsa-miR-1226-3p
